VPS72
Homo sapiens, Enrichr library Enrichr Submissions TF-Gene Coocurrence

Set type: genes that most often occur with a transcription factor in gene lists submitted by users
Resource: http://amp.pharm.mssm.edu/Enrichr

Genes (299):
TPX2, POLR1G, CDKN1A, MRPS7, EEF2, INSIG1, LSM4, COX6A1, VPS28, PDLIM1, ATP6V1D, AKAP8L, TRAF3, CDKN1B, GPI, TRAPPC3, MCL1, YWHAE, TFDP1, PXDN, AURKA, PITRM1, PNP, NUSAP1, PFN1,
PTP4A3, EIF5A, VIM, OXA1L, DDOST, ADI1, PCK2, NPM1, HMOX1, TPI1, POLR2D, EGR1, PCNA, DFFA, STMN1, FBL, JPT1, CFL1, CSTB, EXOSC4, SHC1, PRMT1, AARS1, KDM5B, PAFAH1B1,
TIPARP, G3BP1, STIP1, SMC1A, DNPEP, CREG1, LYPLA1, LGALS1, PSMB4, UBC, SMC4, EPRS1, POLR2I, GMNN, ID3, CAT, RPL37A, XBP1, S100A4, ATP6V0B, ARHGDIA, PFDN2, RABAC1, PRNP, SMNDC1,
ENO1, MTHFD2, RPL12, TXNIP, SPTAN1, MAT2A, ID1, HMGCR, HSP90AB1, ITM2C, DDIT4, NFKBIA, LAP3, TRIB1, ILK, MRPS12, MLF2, SLC25A4, RPL14, YBX1, UBE2A, MCM7, CDK2, RFC5, PCBD1,
SNRPD2, PRKCSH, EIF3G, HES1, PKM, PARP1, TUBA1B, HOOK2, RPL10A, NCOA3, PLK1, SF3B5, PSMB5, NT5DC2, COPS7A, SSBP2, PUF60, GNAS, CTDSP2, VDAC1, CRELD2, PKIG, PFKL, FANCA, GAPDH,
POLR1C, ZFP36, SET, CDC20, DNTTIP2, RPN1, HTRA1, ACTG1, TOP2A, DRAP1, SF3B4, GRN, TMEM50A, RAN, EIF1, MLLT11, SSR2, H2AZ2, MCM3, CSNK1A1, BHLHE40, FKBP4, RPS5, NDUFS2, CHEK1,
DAXX, PLP2, PSMB3, CXCR4, CCT4, TXNRD1, TSC22D3, PHB2, CCDC86, DDR2, PSMC3, CIRBP, MRTFA, PSMD2, H2AX, MIF, KIF20A, TUBB, RPL13, CSRP1, TLE5, SNRPA, SOAT2, MRPL41, TRIM28,
PGM1, MARCKSL1, RNPS1, RUVBL1, HDGF, HNRNPU, FDPS, MTA1, UGDH, IQGAP1, RPS19, HSPD1, CCNA2, RPS11, HSPA4, BANF1, MRPL12, RGS2, RACK1, TES, FTH1, PSMA7, S100A13, DNAJB1, PIGU,
NUCLEOLIN, HSPB1, NR3C1, PKN1, ILF2, NVL, DNMT1, HOOK1, CCT3, JUN, ARF4, HSPH1, CCNB1, RAB31, ACTB, RUVBL2, RFC2, CDK4, E2F2, APP, FEZ2, ALDOC, UBE2C, DNAJB6, ASAH1,
RPL18, TMEM109, ALDOA, PPIC, SPAG7, SMAD3, GADD45A, GADD45B, POLR1B, DYNLL1, IER3, MVP, RNF167, TIMP2, CCND1, RPL11, ADRM1, RPS3, S100A6, MSH6, CYCS, LRIG1, PTPRF, PIN1, REEP5,
EIF4G1, MYBL2, RPL8, BZW2, PRDX1, APOE, ALAS1, MCM2, ECH1, PARK7, PTPN1, VAT1, SMARCA4, GLRX, NUP62, HIF1A, TRIB3, NIPSNAP1, RRAGA, CLSTN1, AURKB, SNRPB, EIF5, YWHAZ, TMEM97,
PSMD4, CBR1, RAE1, SOCS2, RPLP0, TMED10, RRS1, STUB1, FOS, CDK1, GNAI2, CNDP2, MEST, RPS14, RPIA, STAT1, CCT7, COX6B1, CISD1, DNAJA3, MYC, HADH, HSPA8, LGMN
